RMDVL(WBbt:0005031)
Caenorhabditis elegans, WormEnrichr library Anatomic Associations WormBase 2018

Set type: genes associated with an anatomical structure

Genes (32):
- mgl-1 (G-protein coupled receptors family 3 profile domain-containing protein;putative metabotropic glutamate receptor mgl-1)
- rig-5 (Ig-like domain-containing protein)
- egl-4 (cGMP-dependent protein kinase;cGMP-dependent protein kinase egl-4)
- rig-6 (Contactin rig-6)
- pxf-1 (Rap guanine nucleotide exchange factor;Rap guanine nucleotide exchange factor 2)
- csk-1 (Serine-threonine/tyrosine-protein kinase catalytic domain-containing protein;Tyrosine-protein kinase csk-1)
- unc-17 (Vesicular acetylcholine transporter unc-17)
- cam-1 (Tyrosine-protein kinase receptor cam-1)
- grk-2 (G protein-coupled receptor kinase 2)
- add-1 (Adducin-related protein 1;Class II aldolase/adducin N-terminal domain-containing protein)
- msi-1 (RNA-binding protein Musashi homolog 1)
- ace-4 (Carboxylic ester hydrolase)
- qui-1 (Protein qui-1)
- rig-1 (neuRonal IGCAM)
- tax-6 (Serine/threonine-protein phosphatase 2B catalytic subunit)
- glr-1 (Glutamate receptor 1)
- unc-46 (Lysosome-associated membrane glycoprotein 5)
- wrk-1 (Ig-like domain-containing protein)
- mpz-1 (PDZ domain-containing protein)
- cho-1 (High-affinity choline transporter 1)
- vem-1 (Protein vem-1)
- ser-1 (G-protein coupled receptors family 1 profile domain-containing protein)
- acc-1 (Acetylcholine-gated chloride channel subunit acc-1;Ligand-gated ion channel 50)
- unc-36 (Voltage-dependent calcium channel unc-36)
- nkat-1 (Aminotransferase class I/classII large domain-containing protein)
- unc-42 (Homeobox protein unc-42)
- unc-7 (Innexin;Innexin unc-7)
- dop-6 (G-protein coupled receptors family 1 profile domain-containing protein)
- magi-1 (Guanylate kinase;Membrane-associated guanylate kinase, WW and PDZ domain-containing protein 2;PDZ domain-containing protein)
- src-1 (Tyrosine protein-kinase src-1)
- glr-2 (Glutamate receptor 2)
- ace-3 (Carboxylic ester hydrolase)
